SKNSH
Homo sapiens, Harmonizome dataset DepMap CRISPR Gene Dependency

Neuroblastoma cell line (Cancer Dependency Map)

Link: https://depmap.org/portal/cell_line/ACH-000149
Set type: cell line
Association: gene-cell line associations by sensitivity of cell line to gene knockdown
Measurement: relative cell proliferation

Genes (702):
PLAAT4, TMEM225, FBLN2, TEX55, HHIPL1, FXYD6, RAMP3, PROX1, TRPC5, ZNF257, PIP4P2, C8orf74, SLC60A2, IL4I1, DCDC2, FASTK, ZNF12, FTHL17, LNP1, GPR55, RGS9, KIAA0930, CLEC4M, THAP4, SPATA45,
SERPINA3, AIM2, KCTD13, CCN6, ZNF783, ZNF777, B3GALNT2, ACKR2, CD40, HDGFL1, PGAP1, C6, LGI3, CASP14, CYP27A1, OPRL1, CYP7A1, CCDC42, STARD5, TP53TG5, CD7, SLC17A1, LIFR, RNF130, AKAP12,
PDLIM5, C1RL, RNF183, EGF, PRSS37, GUCY2F, PLEKHG1, STK16, IFNL1, COLEC11, ANKDD1A, DTX1, ABTB1, CFAP91, ACOD1, FBLN1, STARD6, C20orf202, GPX3, PIK3C2G, CHST11, TTC38, IFFO1, ADD3, BBS2,
ADAM19, APOL5, DCDC1, AHNAK2, C1QTNF8, DIPK1C, WDR87, GPRC5D, NNMT, FAM81B, GAS2L3, SLC6A13, GIMAP8, MAP1S, MPP1, IL23R, TNP1, ERMARD, DMGDH, LRMDA, LAX1, BSND, CLGN, ENPP6, FAM47B,
PLXNB2, GRAMD2B, ISL1, AMER1, ACAD8, NR4A3, ENTPD1, TUBA4A, MFRP, CYP4F12, WNT5B, PHOX2A, ADCY5, CCDC120, SLC66A3, CLDN20, ILDR1, DOK7, AMZ1, TNNC2, GK2, TDRD7, ANXA3, NT5C1B, DPYSL3,
SAR1A, IL17F, GATA2, CCDC28B, CCNA1, ZHX3, IFNK, COL15A1, SCARA5, APOL6, BHLHA9, TDP1, VWA2, EPCAM, GSTA5, COL6A6, ZNF594, SLC35A1, LUZP4, LDHC, KLHL1, GJB3, DEFB115, DPCD, RAB27B,
ABLIM3, JOSD2, SDK2, SRPX2, DCP1B, MYOZ2, RNASE4, ZNF346, DLEU7, TEX36, DAZL, TNFRSF19, PER3, KIF25, SMTNL2, SPMIP3, FHIP1A, MID1, SLC10A6, ASB2, KCNK2, PDXP, ZIM3, PARVG, SLC5A9,
SLC25A33, PRKAG2, SLC7A2, RTL4, PINX1, PIGZ, CIMIP2C, TMEM43, FSD2, SULT2B1, FBRSL1, HTR2A, CRBN, MLPH, PTGR2, RNF213, PODN, CLDN25, BPI, PTRHD1, RXFP1, SPEF1, TGM4, PCDHGB3, HOXD12,
CDK10, SCML4, PIM1, IGSF11, POPDC3, TAPBPL, TMEM235, POU5F2, PRKG2, SELE, POLM, STK10, CIMAP2, C1QTNF12, CRYBG1, SAFB, PODXL, SPINK2, LMNB1, POGLUT2, SLC44A5, SYNJ2, CENPQ, STARD8, OXCT1,
TRIM62, UBE3B, CUL7, ERVFRD-1, TMPRSS5, BRD1, CTAG2, MAS1, PTGER4, HR, NLRP9, PTOV1, TFAP2B, ZNF408, EHD4, MLH3, HTR3A, HOMER2, CPXM1, ADHFE1, TMC8, MLH1, KCNMB1, STAB1, C8orf33,
CD37, PUM3, IGSF5, DUS2, IL17B, DUSP14, LIPH, RNF214, MAGEB17, HID1, EDC3, TRPM8, CAP2, FBLN5, DUSP9, LPA, ACP5, PNMA8B, APOB, RAB3IP, NRROS, MFSD11, SV2C, ASB18, IRGM,
TXLNA, RCVRN, KIAA1210, C12orf43, TPRA1, IGSF9B, SDC1, CIB4, CA9, TMEM25, SLC19A2, GNG7, STXBP4, NPHP3, LRRC31, HMBOX1, N4BP3, ADH5, GLB1L2, MYCBPAP, G6PC2, TPP2, BTLA, EXPH5, SLC25A4,
ERCC1, CSAD, ZNF341, CLTRN, GALNT16, DRC7, ZNF229, BAG3, UBE2D4, TACC1, PRKN, PXMP2, MDM4, PDLIM3, SPRY2, HADHA, ENTR1, VWA5A, USB1, TMTC1, NTPCR, NCBP3, LRRC24, EIF4H, ADH1B,
BEX2, PRMT7, ATP5MC2, GABRB1, SPRN, CDC20B, TEX35, BTBD7, SLC25A27, CRTAP, LSAMP, TSNARE1, ANKK1, C2CD3, RTL1, LRRC8A, SNTG1, DENND10, RASGEF1A, PTPRE, MCHR2, EIF4E3, CBLC, MORN3, PRR29,
ARHGAP21, TMEM171, PKIG, SDC2, TRPV5, LRRN4CL, RGR, UBE3D, WIZ, RAVER2, NOSTRIN, ZNF462, SV2B, FAM184A, SYTL5, SULT2A1, CPA4, RAB9B, ZNF823, CCDC167, ACO1, MSGN1, ATG16L1, ALOX5AP, IAPP,
SLC8A1, PTPDC1, IL15RA, GPBAR1, CACNB4, AOX1, TM6SF2, METTL15, SP100, TNFRSF8, RPS6KC1, GHITM, EHMT1, ZNF366, LRRC56, SPINK1, DNAH5, ZNF665, SPMAP2L, PHACTR3, ZNF239, GIPC1, SSMEM1, P4HA2, LY6G6C,
PSD2, OTUB1, TMEM201, WWP2, SNN, PSAPL1, SYNGR2, HSPBAP1, ZNF541, ZDHHC19, RING1, S100A11, TRPC7, WFDC10B, PIH1D2, KCTD14, TK2, DYNLT4, TECPR1, CALD1, AQP4, C1orf50, PPP4R3A, DAXX, SLC12A5,
ZNF84, BRPF3, LAT, FLRT1, SLC10A2, ENAH, RFTN1, HTR4, PLEKHA4, RLN1, GPC3, CDK18, ILKAP, ADARB1, ABI3, JAK1, ANXA10, NACAD, LCNL1, DCLK2, SPACA1, CYP11A1, TAF4B, ABCC10, SSTR2,
PROZ, NYNRIN, ALG8, GRP, CCDC169, RAC2, BIN3, OSTF1, MYO18B, GTPBP3, TDRD10, VSIG1, ZNF101, MMD2, FOXN3, ZNF287, LDB1, AIMP2, TMPRSS3, BROX, PEX7, PHC3, EXOG, KLHL38, TPSG1,
CCDC61, CPO, FREM1, RPS6KB1, EXD1, FOXJ1, TRIM14, TMEM233, TEX14, STYX, MMEL1, SYCP3, STXBP2, TKFC, SIRPB2, LGSN, PLAC9, CEP170, ZNF503, SLC16A6, LRIT1, HOGA1, NOX1, ARAP1, ST3GAL2,
ACSF2, GAREM2, GDE1, FBXO46, ARHGAP31, KRTAP11-1, GLA, PHF19, DELE1, PFKFB4, TMEM248, TMEM267, KLF11, TMEM230, NOTCH4, CPSF4L, BIVM, CEACAM5, NUAK2, KIF26B, CLDN18, KRTAP12-4, SHROOM1, PIGV, PDIA2,
GZMA, BAZ1B, PROM1, SOX4, SLURP2, TBX5, CEP350, GLB1L, ANKRD62, CLIP2, MYBPH, PCARE, MKRN1, RPH3AL, CENPP, ZNF474, WDR45, PNCK, ANKEF1, CEND1, HHIP, CASKIN2, THRSP, PARP3, ERCC6L,
KCNU1, LDHD, KLC4, MYBPHL, LRRC46, RASSF7, C12orf75, SPZ1, CHST15, LRRFIP1, CNFN, LPAR5, CIB2, C9orf40, KISS1R, KPNA7, RNF212B, ZNF10, RWDD1, WIPI1, EPHA10, WDR89, ALLC, SCN10A, TMEM61,
NRN1L, IRF6, B3GALT1, CYB561, MAP4K3, PKHD1, CCNI, ZKSCAN8, ADGRE5, STAC2, CSRNP3, DIP2A, ESRP1, SDC3, SLC25A38, LBH, EIF4EBP3, VPS13C, ZBTB37, RRH, KIF1A, AKAP11, HOXA2, SREK1, TYSND1,
ATP6V1C2, TUBB6, ERICH5, SLC25A5, ALDH1L2, ZNF628, ITGB2, GRM1, GLRA3, TBCCD1, IRS2, LOC105375355, LMBR1, PRDM16, ZNF622, JAG2, LOXL1, PRKCA, FAM53B, IRF9, ADRA1A, ACSL5, TMEM81, EXOC2, DRC12,
CDIN1, SFN, SLC35F3, NLRP3, SLC9A5, NSMCE4A, C14orf180, SPATA6, ZFAND6, ZNF48, RBKS, IHH, ZNF296, WRNIP1, JAZF1, SYCE1, SHISAL1, ADAMTS9, KIAA2013, TRIP13, GPRIN1, BCOR, ALG5, EIF4A2, FANCD2,
IFT25, SMG9, ZNF362, SPOCK2, CAPN15, DEFB128, DNAJB11, TIGIT, SHCBP1, ZACN, SCARA3, UBXN6, MLNR, SMURF2, TRAPPC12, CHRD, ST6GALNAC3, TUBD1, ZNF44, TMEM97, SLC12A1, STS, SLC12A8, TEKT2, GIMAP6,
MAEA, SWT1, AGTR2, CHCHD5, SLC28A1, FLT4, SSTR4, ERN1, DDIAS, MAP7, ODF4, ID2, IMPG2, TRAM1, IGF1R, CFP, TEDC2, VMA21, CCDC180, IGLL1, MYT1L, AQP9, SLC5A5, SLC31A1, DOLK,
PRR3, ANTXRL
